Organism: Sus scrofa
Source: Gene Ontology annotations
Aspect: biological process
Evidence codes: IEA electronic annotation

Genes annotated directly (1):
- RRM1 (ribonucleotide reductase catalytic subunit M1): involved in, IEA

Further genes annotated to more specific terms (44):
- PFKM (phosphofructokinase, muscle)
- HK1 (hexokinase 1)
- PGAM2 (phosphoglycerate mutase 2)
- ENTPD1 (ectonucleoside triphosphate diphosphohydrolase 1)
- ALDOB (aldolase, fructose-bisphosphate B)
- TPI1 (triosephosphate isomerase 1)
- ADPGK (ADP dependent glucokinase)
- ALDOA (aldolase, fructose-bisphosphate A)
- PFKFB2 (6-phosphofructo-2-kinase/fructose-2,6-biphosphatase 2)
- BPGM (bisphosphoglycerate mutase)
- HKDC1 (hexokinase domain containing 1)
- PFKP (phosphofructokinase, platelet)
- PKLR (pyruvate kinase L/R)
- PGK2 (phosphoglycerate kinase 2)
- CMPK1 (cytidine/uridine monophosphate kinase 1)
- NUDT18 (nudix hydrolase 18)
- NT5E (5'-nucleotidase ecto)
- GUK1 (guanylate kinase 1)
- ENTPD3 (ectonucleoside triphosphate diphosphohydrolase 3)
- HK2 (hexokinase 2)
- A0A8W4FKI6
- AK1 (adenylate kinase 1)
- A0A287AZQ6
- PGK1 (phosphoglycerate kinase 1)
- PKM (pyruvate kinase M1/2)
- PGAM1 (phosphoglycerate mutase 1)
- AK3 (adenylate kinase 3)
- ENTPD6 (ectonucleoside triphosphate diphosphohydrolase 6)
- ENTPD4 (ectonucleoside triphosphate diphosphohydrolase 4)
- GAPDH (glyceraldehyde-3-phosphate dehydrogenase)
- HK3 (hexokinase 3)
- GAPDHS (glyceraldehyde-3-phosphate dehydrogenase, spermatogenic)
- AK2 (adenylate kinase 2)
- A0A287BQC1
- ALDOC (aldolase, fructose-bisphosphate C)
- ENTPD7 (ectonucleoside triphosphate diphosphohydrolase 7)
- ENO3 (enolase 3)
- ENO2 (enolase 2)
- ENO1 (enolase 1)
- GPI (glucose-6-phosphate isomerase)
- PFKL (phosphofructokinase, liver type)
- CAD (carbamoyl-phosphate synthetase 2, aspartate transcarbamylase, and dihydroorotase)
- ENO4 (enolase 4)
- UCP2 (uncoupling protein 2)

GO term: ribonucleoside diphosphate metabolic process
The chemical reactions and pathways involving a ribonucleoside diphosphate, a compound consisting of a nucleobase linked to a ribose sugar esterified with diphosphate on the sugar.
Identifier: GO:0009185
Synonyms: ribonucleoside diphosphate metabolism
Parent terms: is a nucleoside diphosphate metabolic process
Child terms with annotated genes: purine ribonucleoside diphosphate metabolic process (38); ribonucleoside diphosphate biosynthetic process (9); ribonucleoside diphosphate catabolic process (35); pyrimidine ribonucleoside diphosphate metabolic process (6)
